Organism: Homo sapiens
Source: miEAA, NPInter precursor

microRNAs (2):
- hsa-mir-99b
- hsa-mir-30c-1

microRNA set: GALNT2
